Organism: Homo sapiens
Source: Gene Ontology annotations
Aspect: biological process
Evidence codes: IBA biological aspect of ancestor; IDA direct assay; IEA electronic annotation; IMP mutant phenotype; ISS sequence or structural similarity

Genes annotated directly (8):
- IL6ST (interleukin 6 cytokine family signal transducer): involved in, IMP PMID:14764690
- SIRT1 (sirtuin 1): involved in, IDA PMID:21890893
- FADD (Fas associated via death domain): involved in, ISS; IEA
- SASH3 (SAM and SH3 domain containing 3): involved in, IBA
- AKIRIN2 (akirin 2): involved in, ISS; IEA
- EIF2AK4 (eukaryotic translation initiation factor 2 alpha kinase 4): involved in, ISS
- PYCARD (PYD and CARD domain containing): involved in, IMP PMID:22732093
- SKAP1 (src kinase associated phosphoprotein 1): involved in, IDA (occurs in T cell) PMID:12652296

Further genes annotated to more specific terms (103):
- ARID5A (AT-rich interaction domain 5A)
- AZGP1 (alpha-2-glycoprotein 1, zinc-binding)
- B2M (beta-2-microglobulin)
- BRD2 (bromodomain containing 2)
- BRD4 (bromodomain containing 4)
- BTK (Bruton tyrosine kinase)
- CARD9 (caspase recruitment domain family member 9)
- CCR2 (C-C motif chemokine receptor 2)
- CD1A (CD1a molecule)
- CD1B (CD1b molecule)
- CD1C (CD1c molecule)
- CD1D (CD1d molecule)
- CD1E (CD1e molecule)
- CD226 (CD226 molecule)
- CD4 (CD4 molecule)
- CD55 (CD55 molecule (Cromer blood group))
- CD7 (CD7 molecule)
- CD81 (CD81 molecule)
- CLCF1 (cardiotrophin like cytokine factor 1)
- CLEC6A (C-type lectin domain containing 6A)
- CLEC7A (C-type lectin domain containing 7A)
- CYRIB (CYFIP related Rac1 interactor B)
- DENND1B (DENN domain containing 1B)
- EP300 (EP300 lysine acetyltransferase)
- FBXO38 (F-box protein 38)
- FZD5 (frizzled class receptor 5)
- HLA-A (major histocompatibility complex, class I, A)
- HLA-B (major histocompatibility complex, class I, B)
- HLA-C (major histocompatibility complex, class I, C)
- HLA-DRA (major histocompatibility complex, class II, DR alpha)
- HLA-DRB1 (major histocompatibility complex, class II, DR beta 1)
- HLA-DRB3 (major histocompatibility complex, class II, DR beta 3)
- HLA-E (major histocompatibility complex, class I, E)
- HLA-F (major histocompatibility complex, class I, F)
- HLA-G (major histocompatibility complex, class I, G)
- HLA-H (major histocompatibility complex, class I, H (pseudogene))
- HMCES (5-hydroxymethylcytosine binding, ES cell specific)
- HSPD1 (heat shock protein family D (Hsp60) member 1)
- IL12A (interleukin 12A)
- IL12B (interleukin 12B)
- IL12RB1 (interleukin 12 receptor subunit beta 1)
- IL18 (interleukin 18)
- IL18R1 (interleukin 18 receptor 1)
- IL1B (interleukin 1 beta)
- IL1R1 (interleukin 1 receptor type 1)
- IL23A (interleukin 23 subunit alpha)
- IL23R (interleukin 23 receptor)
- IL4 (interleukin 4)
- IL40 (interleukin 40)
- IL6 (interleukin 6)
- KLHL22 (kelch like family member 22)
- KMT5B (lysine methyltransferase 5B)
- KMT5C (lysine methyltransferase 5C)
- MAD2L2 (mitotic arrest deficient 2 like 2)
- MALT1 (MALT1 paracaspase)
- MAP3K7 (mitogen-activated protein kinase kinase kinase 7)
- MIR21 (microRNA 21)
- MLH1 (mutL homolog 1)
- MR1 (major histocompatibility complex, class I-related)
- MSH2 (mutS homolog 2)
- NECTIN2 (nectin cell adhesion molecule 2)
- NFKBID (NFKB inhibitor delta)
- NFKBIZ (NFKB inhibitor zeta)
- NLRP10 (NLR family pyrin domain containing 10)
- NLRP3 (NLR family pyrin domain containing 3)
- NMU (neuromedin U)
- OPA1 (OPA1 mitochondrial dynamin like GTPase)
- PAXIP1 (PAX interacting protein 1)
- PLA2G4A (phospholipase A2 group IVA)
- PMS2 (PMS1 homolog 2, mismatch repair system component)
- PRKAA1 (protein kinase AMP-activated catalytic subunit alpha 1)
- PRKCQ (protein kinase C theta)
- PRKCZ (protein kinase C zeta)
- PVR (PVR cell adhesion molecule)
- RAET1E (retinoic acid early transcript 1E)
- RAET1G (retinoic acid early transcript 1G)
- RAET1L (retinoic acid early transcript 1L)
- RIF1 (replication timing regulatory factor 1)
- RSAD2 (radical S-adenosyl methionine domain containing 2)
- SECTM1 (secreted and transmembrane 1)
- SHLD1 (shieldin complex subunit 1)
- SHLD2 (shieldin complex subunit 2)
- SHLD3 (shieldin complex subunit 3)
- SLAMF1 (signaling lymphocytic activation molecule family member 1)
- SLC11A1 (solute carrier family 11 member 1)
- SLC22A13 (solute carrier family 22 member 13)
- STX7 (syntaxin 7)
- TBX21 (T-box transcription factor 21)
- TFRC (transferrin receptor)
- TGFB1 (transforming growth factor beta 1)
- TNFSF13 (TNF superfamily member 13)
- TNFSF4 (TNF superfamily member 4)
- TP53BP1 (tumor protein p53 binding protein 1)
- TRAF2 (TNF receptor associated factor 2)
- TRAF6 (TNF receptor associated factor 6)
- TREM2 (triggering receptor expressed on myeloid cells 2)
- ULBP1 (UL16 binding protein 1)
- ULBP2 (UL16 binding protein 2)
- ULBP3 (UL16 binding protein 3)
- XCL1 (X-C motif chemokine ligand 1)
- YWHAG (tyrosine 3-monooxygenase/tryptophan 5-monooxygenase activation protein gamma)
- ZBTB1 (zinc finger and BTB domain containing 1)
- ZP3 (zona pellucida glycoprotein 3)

GO term: positive regulation of adaptive immune response
Any process that activates or increases the frequency, rate, or extent of an adaptive immune response.
Identifier: GO:0002821
Synonyms: up regulation of adaptive immune response; up-regulation of adaptive immune response; upregulation of adaptive immune response
Parent terms: is a regulation of adaptive immune response; is a positive regulation of immune response
Regulates: positively regulates adaptive immune response
Child terms with annotated genes: positive regulation of adaptive immune response based on somatic recombination of immune receptors built from immunoglobulin superfamily domains (104); positive regulation of adaptive immune memory response (1)
